BABAM1
Homo sapiens, Harmonizome dataset NURSA Protein-Protein Interactions

BRISC and BRCA1 A complex member 1.  (NCBI Entrez Gene Database, 29086)

Link: http://www.ncbi.nlm.nih.gov/gene/29086
Set type: interacting protein
Association: protein-protein associations by co-occurrence of proteins in complexes recovered using IP-MS
Measurement: protein complex by immuno-precipitation followed by mass spectrometry

Genes (7):
- BRCC3 (BRCA1/BRCA2-containing complex subunit 3)
- BABAM2 (BRISC and BRCA1 A complex member 2)
- ABRAXAS1 (abraxas 1, BRCA1 A complex subunit)
- UIMC1 (ubiquitin interaction motif containing 1)
- ABRAXAS2 (abraxas 2, BRISC complex subunit)
- TJP1 (tight junction protein 1)
- TRA2A (transformer 2 alpha homolog)
